GO term: serine C-palmitoyltransferase activity
Species: Macaca mulatta
Database: Gene Ontology annotations
Description: Catalysis of the reaction: L-serine + H+ + palmitoyl-CoA = 3-dehydrosphinganine + CO2 + CoA.
Identifier: GO:0004758
Parent terms: is a C-palmitoyltransferase activity
Aspect: molecular function
Evidence codes: IBA biological aspect of ancestor; IEA electronic annotation

Genes annotated directly (4):
- SPTLC1 (serine palmitoyltransferase long chain base subunit 1): enables, IBA; IEA
- SPTLC2 (serine palmitoyltransferase long chain base subunit 2): enables, IBA; IEA | contributes to, IEA
- SPTLC3 (serine palmitoyltransferase long chain base subunit 3): enables, IEA; IBA
- SPTSSA (serine palmitoyltransferase small subunit A): contributes to, IBA | enables, IEA
